microRNA set: ITPA
Species: Homo sapiens
Database: miEAA, NPInter mature

microRNAs (13):
hsa-miR-105-3p, hsa-miR-1184, hsa-miR-1234-3p, hsa-miR-1976, hsa-miR-22-3p, hsa-miR-2355-5p, hsa-miR-298, hsa-miR-3184-5p, hsa-miR-423-3p, hsa-miR-544b, hsa-miR-548k, hsa-miR-766-3p, hsa-miR-93-3p
